# caspase binding

Organism: Caenorhabditis elegans
Source: Gene Ontology annotations
Aspect: molecular function
Evidence codes: IBA biological aspect of ancestor; IPI physical interaction

Binding to a caspase family protein.

Genes annotated directly (3):
- csp-2 (Putative inactive caspase subunit p14): enables, IBA
- ced-4 (Cell death protein 4): enables, IPI with ced-3 PMID:24065769
- npp-14 (Nuclear pore complex protein 14): enables, IPI with ced-3 PMID:27723735

Identifier: GO:0089720
Parent terms: is a protease binding
